abnormal adrenocortical cell morphology
Mus musculus, Mouse Genome Informatics, Mammalian Phenotype annotations of single-gene genotypes

any structural anomaly of the steroid hormone-producing cells of the cortex of the adrenal gland

Identifier: MP:0008291
Parent terms: is a abnormal adrenal cortex morphology
Child terms with annotated genes: enlarged adrenocortical cells (4)

Genes whose perturbation gives this phenotype (6):
- Pex13 (peroxisomal biogenesis factor 13): Pex13<tm1.1Crne>/Pex13<tm1.1Crne> PMID:12897163
- Slc23a2 (solute carrier family 23 (nucleobase transporters), member 2): Slc23a2<tm1Nbm>/Slc23a2<tm1Nbm> PMID:12897061
- Soat1 (sterol O-acyltransferase 1): Soat1<ald>/Soat1<ald>
- Nnt (nicotinamide nucleotide transhydrogenase): Nnt<C57BL/6J>/Nnt<C57BL/6J> PMID:22634753
- Cyp11b2 (cytochrome P450, family 11, subfamily b, polypeptide 2): Cyp11b2<tm1Hsk>/Cyp11b2<tm1Hsk> PMID:15731365
- Cyp11a1 (cytochrome P450, family 11, subfamily a, polypeptide 1): Cyp11a1<tm1.1Bcc>/Cyp11a1<tm1.1Bcc> PMID:22962254

Further genes annotated to more specific terms (3):
Cyp27a1, Nr3c1, Drd2
